Compound: ONO-6126
Species: Homo sapiens
Database: Probes & Drugs

Targets (4):
- PDE4C (phosphodiesterase 4C): cellular pActivity 10.1
- PDE4D (phosphodiesterase 4D): cellular pActivity 10.1
- PDE4B (phosphodiesterase 4B): cellular pActivity 10.1
- PDE4A (phosphodiesterase 4A): cellular pActivity 10.1
